Nelsonia neotomodon: curated Gene Ontology annotations
Source: UniProt-GOA
Evidence codes: ISS sequence or structural similarity

NADH dehydrogenase (ubiquinone) activity (molecular function, GO:0008137)
- MT-ND3 (NADH-ubiquinone oxidoreductase chain 3): enables, ISS

mitochondrial electron transport, NADH to ubiquinone (biological process, GO:0006120)
- MT-ND3: involved in, ISS

mitochondrial inner membrane (cellular component, GO:0005743)
- MT-ND3: located in, ISS
